# GOMF_DEACYLASE_ACTIVITY

Organism: Homo sapiens
Source: MSigDB 2026.2.Hs, GO molecular function

deacylase activity

Members (81):
- TARS2 (threonyl-tRNA synthetase 2, mitochondrial)
- ACOT6 (acyl-CoA thioesterase 6)
- SIRT3 (sirtuin 3)
- ACOT9 (acyl-CoA thioesterase 9)
- ACOT12 (acyl-CoA thioesterase 12)
- HDAC5 (histone deacetylase 5)
- PIGL (phosphatidylinositol glycan anchor biosynthesis class L)
- ACOT7 (acyl-CoA thioesterase 7)
- PLA2G6 (phospholipase A2 group VI)
- ACOT13 (acyl-CoA thioesterase 13)
- ENSG00000293349
- THEM4 (thioesterase superfamily member 4)
- HDAC2 (histone deacetylase 2)
- VARS2 (valyl-tRNA synthetase 2, mitochondrial)
- AMDHD2 (amidohydrolase domain containing 2)
- NDST3 (N-deacetylase and N-sulfotransferase 3)
- CES2 (carboxylesterase 2)
- OARD1 (O-acyl-ADP-ribose deacylase 1)
- DTD1 (D-aminoacyl-tRNA deacylase 1)
- SIRT6 (sirtuin 6)
- SIRT1 (sirtuin 1)
- THEM5 (thioesterase superfamily member 5)
- AARSD1 (alanyl-tRNA synthetase domain containing 1)
- ACOT2 (acyl-CoA thioesterase 2)
- SIRT4 (sirtuin 4)
- ABCD1 (ATP binding cassette subfamily D member 1)
- HDAC4 (histone deacetylase 4)
- DESI2 (desumoylating isopeptidase 2)
- YDJC (YdjC chitooligosaccharide deacetylase homolog)
- ABCD2 (ATP binding cassette subfamily D member 2)
- CES1 (carboxylesterase 1)
- PGAP1 (post-GPI attachment to proteins inositol deacylase 1)
- MIER2 (MIER family member 2)
- HDAC7 (histone deacetylase 7)
- ESD (esterase D)
- LARS2 (leucyl-tRNA synthetase 2, mitochondrial)
- SIRT2 (sirtuin 2)
- ACOT8 (acyl-CoA thioesterase 8)
- AADAC (arylacetamide deacetylase)
- ACOT11 (acyl-CoA thioesterase 11)
- SIRT5 (sirtuin 5)
- OLAH (oleoyl-ACP hydrolase)
- HDAC1 (histone deacetylase 1)
- ACOT1 (acyl-CoA thioesterase 1)
- SUDS3 (SIN3A corepressor complex component SDS3)
- ACSBG2 (acyl-CoA synthetase bubblegum family member 2)
- ACOT4 (acyl-CoA thioesterase 4)
- BAAT (bile acid-CoA:amino acid N-acyltransferase)
- HDAC9 (histone deacetylase 9)
- DESI1 (desumoylating isopeptidase 1)
- MACROD1 (mono-ADP ribosylhydrolase 1)
- HDAC8 (histone deacetylase 8)
- HADHA (hydroxyacyl-CoA dehydrogenase trifunctional multienzyme complex subunit alpha)
- IARS1 (isoleucyl-tRNA synthetase 1)
- MIER1 (MIER1 transcriptional regulator)
- ADPRS (ADP-ribosylserine hydrolase)
- SIRT7 (sirtuin 7)
- CLYBL (citramalyl-CoA lyase)
- AARS1 (alanyl-tRNA synthetase 1)
- HDAC11 (histone deacetylase 11)
- IARS2 (isoleucyl-tRNA synthetase 2, mitochondrial)
- DTD2 (D-aminoacyl-tRNA deacylase 2)
- LARS1 (leucyl-tRNA synthetase 1)
- NDST4 (N-deacetylase and N-sulfotransferase 4)
- NDST1 (N-deacetylase and N-sulfotransferase 1)
- NDST2 (N-deacetylase and N-sulfotransferase 2)
- HDAC3 (histone deacetylase 3)
- VARS1 (valyl-tRNA synthetase 1)
- CLN5 (CLN5 lysosomal BMP synthase)
- PPT1 (palmitoyl-protein thioesterase 1)
- AARS2 (alanyl-tRNA synthetase 2, mitochondrial)
- PRORSD1P (prolyl-tRNA synthetase associated domain containing 1, pseudogene)
- ACAA2 (acetyl-CoA acyltransferase 2)
- MTA2 (metastasis associated 1 family member 2)
- MBLAC2 (metallo-beta-lactamase domain containing 2)
- HDAC10 (histone deacetylase 10)
- PPT2 (palmitoyl-protein thioesterase 2)
- HDAC6 (histone deacetylase 6)
- MACROD2 (mono-ADP ribosylhydrolase 2)
- HIBCH (3-hydroxyisobutyryl-CoA hydrolase)
- ABCD3 (ATP binding cassette subfamily D member 3)

Exact source: GO:0160215
